Organism: Mus musculus
Source: miEAA, miRTarBase mature

microRNAs (2):
mmu-miR-29b-3p mmu-miR-125b-5p

microRNA set: Bmf
